Organism: Homo sapiens
Source: singleCellBase
Tissue: Cystic adenomatoid

Markers, PMID 32979365 (4):
- DAPL1 (death associated protein like 1)
- KRT14 (keratin 14)
- KRT5 (keratin 5)
- TP63 (tumor protein p63)

Cell type: Basal cells, Cystic adenomatoid
Papers: Single-cell transcriptome profiling reveals the mechanism of abnormal proliferation of epithelial cells in congenital cystic adenomatoid malformation
